regulation of translational termination (GO:0006449)
Saccharomyces cerevisiae, YeastEnrichr library GO Biological Process 2018

Set type: genes annotated to a Gene Ontology biological process

Genes (10):
GLE1 ITT1 HYP2 NAM7 ANB1 EFM2 CAM1 TPA1 ECM32 EFB1
